PROPYPHENAZONE
Homo sapiens, Probes & Drugs

Targets (4):
- ADORA3 (adenosine A3 receptor): biochemical pActivity 4.66
- LMNA (lamin A/C): biochemical pActivity 5.0
- PTGS1 (prostaglandin-endoperoxide synthase 1): inhibitor
- PTGS2 (prostaglandin-endoperoxide synthase 2): inhibitor
